Factor: RFX1 (regulatory factor X1)
Organism: Homo sapiens
Source: ChIP-Atlas target genes
Method: ChIP-seq peaks within 1 kb of the transcription start site, averaged over public experiments; at most 1,000 genes are listed

Genes ranked by mean peak score (1000):
SDCBP2, PES1, QTRT2, CCDC191, TTC23L, CFAP36, ZNF497, POLRMT, AP1S1, RFC5, PPAN-P2RY11, PPAN, ACAP2, LENG1, DNAAF3, CACUL1, MEAK7, CFAP54, STK11IP, EFHC1, MOK, FZR1, WFDC3, DNTTIP1, SIPA1L1,
ZSWIM1, TOR2A, CHURC1-FNTB, CHURC1, PROSER3, HSPB6, RHPN1, TCTN3, ZBBX, CTU1, NCOA5, ZC3H10, NAP1L1, CSTPP1, MBD4, IFT122, RPL35A, DRC9, ZNF324B, LOC112694756, KLHL18, KIF9, OVCA2, CYTH2, CRNKL1,
CFAP61, TP53BP1, RNF139, HSP90B1, IQCH, AAGAB, CHLSN, IFT70B, PIN1, DMWD, SF1, WHR1, DXO, SNRPF, CHCHD3, NRSN2, DYRK1A, PPP2R1A, C1orf159, NAA40, TMEM53, ARMH1, DNAJC16, RFC2, MOCS3,
DPM1, SMG7, PCF11, ORAI3, CALR3, C19orf44, PRKCSH, ODAD3, ZNF184, OTUB1, POLL, DPCD, LRRC56, MOB3A, IZUMO4, U2AF2, TMEM9, LINS1, ASB7, COPS3, SLC60A2, EFTUD2, DNAAF19, HSPBP1, UVRAG,
IFT70A, CCDC34, YJU2B, NEK10, ANGEL1, TSNAXIP1, RANBP10, MAPRE3, RTF2, TTC7A, MCFD2, SYS1, NUMA1, LRTOMT, ZNF473, VRK3, EBNA1BP2, CFAP57, CCPG1, PIERCE2, TPM3, CSNK1G1, THTPA, EFCAB12, SRFBP1,
MRPL10, LRRC46, RNF5, AGPAT1, PELI1, HSPH1, CEP112, PTPN1, DAD1, NME9, YWHAQ, FOXJ1, FAAP24, CEP89, TMEM67, PRMT5, CIMIP6, THNSL1, PPP1R21, PAK4, DYNC2LI1, HMGCR, MIB2, MORN4, PIK3R2,
E4F1, TPCN1, DRC10, CDK4, SYVN1, UBXN6, PUM1, ITSN1, CRYZL1, TMX4, PDCD6, ZBTB48, TMF1, IFT172, TXNDC17, KIAA0753, YIPF3, POLR1C, CFAP43, ENDOV, DYNC2I2, C16orf46, PARS2, RALB, RND2,
RRP12, COPB2, ELMOD2, POFUT2, CDK20, MCM7, AP4M1, RSPH1, DYRK1B, ZNF862, SSBP2, BRCA1, RFX1, TSEN2, PRKAR1A, TMEM91, B9D2, PHOSPHO2, CFAP210, RNF40, CFAP119, METTL15, KIF18A, RUNDC1, PTGES3L-AARSD1,
PTGES3L, TPGS1, TREX1, HMG20B, FSIP1, WIPF2, NUDT2, KIF24, MAN1B1, KATNIP, GTF3C1, PRR3, GNL1, IPO11, UBE2O, AANAT, PRDM4, AGPAT5, DHX40, IPO4, IFT22, MSMO1, GOLGB1, SYT5, GTF2IRD2B,
E2F3, AHI1, BBS1, MRPS21, PICK1, PTPN13, MYADM, DYNC2H1, WDR54, C2orf81, TM9SF1, DYRK3, FAM204A, PDE4A, SHOC2, BBIP1, DYNLRB2, TSPYL4, DSE, LZTFL1, PRR29, ETFRF1, DNAI7, KLHDC10, DNAAF11,
CEP152, B9D1, USP30, TAF6, CNPY4, BCL2L1, SPATA2, ZNF768, GTF3C4, DDX31, MICOS13, HSD11B1L, KIF23, ARRDC4, TOM1L2, DRC3, L3MBTL2, NDUFA5, JMJD8, TIGD4, ARFIP1, GPR107, ACTR6, INTS8, NEMP1,
MIER1, DNAI4, ITGB3BP, EFCAB7, MINK1, COQ7, YWHAE, HSDL1, DNAAF1, KIFBP, DYNC2I1, ALKBH5, DCP1B, DSTN, BFSP1, HMGCS1, PREPL, CAMKMT, BDP1, MICOS10-NBL1, MICOS10, CFAP263, UBXN2B, ARL13B, POMT2,
GSTZ1, SF3B5, CENPH, MVK, RPP38, THAP10, LRRC49, CARS1, ARL6, DYNLL1, LPIN2, LMAN2L, G3BP1, ITFG2, PCGF1, PEF1, FBXL13, ARMC10, CFAP144, CFAP58, TULP3, FOXO6, STK32C, LRRC27, RIN1,
INTU, NQO1, STOML2, NACAD, WDR73, TMEM231, FAM185A, PRKN, PACRG, MRPS2, PIERCE1, NDUFS3, KBTBD4, PGD, ZNF594, PPP1R11, CSNK1G2, TADA2B, CFAP184, CIMIP5, BBS12, CCDC184, NPHP1, CIPC, FBXW7,
GET3, NUCB2, RNF32, JUN, LRGUK, SGTA, MAFA, ACOX3, SEMA4B, COG7, RALGAPA1, WDR35, MORN2, DHX57, FOXN2, CATIP, SLC25A46, RBBP6, XRCC1, PINLYP, TMEM107, TMX2, MED19, MLF1, POLR3H,
RSPH4A, CCDC74A, ZNF324, ZC3H3, THG1L, SPICE1, SRSF7, DCAF15, HSPA1B, TBCEL-TECTA, TBCEL, TENT5C, UBXN11, DNAH7, ARID4A, LIAT1, ZNHIT1, PLOD3, IFT57, WWOX, ZNF84, ULK4, ID1, CLCN3, RNF141,
ATOSA, AXDND1, PODNL1, MYCBP, CPLANE2, NDUFA8, MORN5, WDR13, DNAJC1, NR2F2, FKBPL, FANK1, ERICH6, CCDC146, MPC2, DCAF6, POLD3, MLEC, SLC27A1, CCDC175, SPAG8, UBN2, DNAAF2, GEMIN8, SREK1,
SARAF, LETM2, TMEM234, EIF3I, VTA1, NMBR, TRIP12, FBXO36, SWSAP1, SLC25A3, RAB11FIP2, GTF2E2, NME7, BLZF1, TCTN2, CFAP298-TCP10L, CFAP298, DUSP3, SPATA4, TOB1, SETD4, TASP1, RUFY2, NAT14, QTRT1,
TRIM36, SPATA33, STPG1, NIPAL3, SLC25A14, TUBE1, FAM229B, ABCB8, WARS2, TNPO1, ZNF76, FAM161A, XPR1, CCS, CCDC87, IP6K1, PPP1R12B, SAXO2, EFL1, TRUB2, COQ4, AGTRAP, P4HA1, RPF2, CBX8,
CYP46A1, LYRM4, FARS2, TBC1D32, RPS27A, CLHC1, CEP162, GPR137, BAD, PANK2, RPN1, PSMA5, THBS3, MTX1, CNOT8, HNRNPH2, NBR1, MARK3, UFSP2, ANKRD42, SPATA24, TRIT1, EHD1, TOR3A, PCNX4,
KIF3B, IQUB, GRIK5, SFXN2, ARL3, CELF6, TCTN1, ALS2, HMGN2, CEP41, KMT5C, CDC37, REEP6, PCSK4, DNAJA1, APTX, TTF1, TYW2, TRMT5, SLC38A6, L3HYPDH, JKAMP, SPCS1, GLT8D1, AP1M1,
DYNLT4, BTBD19, SPG21, RPGRIP1L, FTO, ARMC3, BSCL2, BSG, CFAP69, YOD1, PFKFB2, BTRC, RFX3, LRRC73, MNS1, LMBRD1, CACYBP, NUDC, EIF2S1, ATP6V1D, CFAP276, ZNF446, ARFGAP1, SDE2, AP3D1,
NEK2, FAM227A, CBY1, CHCHD5, TECR, HIGD2B, DNAJB1, BBS4, DUSP18, DLG4, CDC14A, OXNAD1, DPH3, ANKRD54, ZNF24, USP54, EOLA1, NET1, SPEF1, NAA38, CYB5D1, BRMS1, ZSCAN5A, ABHD2, WDR19,
CCDC30, STX8, SF3A1, CFAP52, CCDC157, HYDIN, GNL2, CCDC13, SWI5, GOLGA2, AZIN2, PKP4, CCDC148, TXNL4B, DHX38, ZFYVE28, CFAP99, EIF2S2, KIF14, CEP135, KNTC1, BCLAF1, PPM1E, IQCC, PPP1R42,
MAP3K14, MUL1, IFT38, CCDC28A, ARMC2, DNAH6, MARCHF8, FAM110A, WDTC1, TEX264, FER, ARL4A, CYC1, DNAJC10, DYNLT2B, CFAP73, SLC4A8, SHQ1, KNOP1, ELP1, ABITRAM, FAM161B, COQ6, GALK2, COPS2,
RP2, NICOL1, RAB36, NUP62CL, DNAAF6, SPATA2L, RPL30, YWHAZ, MTF1, TMED10, FBXW9, PSMC3IP, ZNF287, TMED8, SAMD15, OTUD5, FAM227B, DTWD1, PIBF1, DIS3, STXBP4, COX11, E2F8, TAOK2, CFAP20DC,
MZF1, RER1, MORN1, FAM234A, TMEM232, HIC1, TMEM209, COMMD8, PSMB5, RXRA, USP2, RSPH14, SIK3, GTF2IRD2, UBL3, CCNB1, RAVER1, ZNHIT2, ADISSP, ERICH2, PACRGL, ODF2, CABIN1, PKIG, FAM120B,
MED31, C17orf100, CIMAP3, MPZL3, BBS9, RSPH3, RNF20, CLBA1, VCF2, EFHD2, RUVBL1, SFR1, SH3BGR, LCA5L, CEP164, MSH5, RFX2, VPS53, BTBD3, ARF3, UVSSA, PCOTH, MIPEP, PHTF1, STX12,
TTLL1, AKAP11, IFT56, PBX4, PNP, JUND, CCDC107, IFT81, RAD23B, IQANK1, SACK1H, FAM86B1, DNAL1, TOGARAM1, SPN, KLHL28, CAND1, DNAAF8, ANKS3, GLRX5, TRIQK, TRAK1, SS18L2, SEC22C, EIF2B2,
FANCI, DRC4, TNRC6A, KRT8, INO80B, CCDC32, DNALI1, HAT1, CENPF, LRPAP1, SAXO4, ABI2, CCDC74B, DCAF12, POLD2, RAD50, SPATA17, GPATCH2, HNRNPF, FOXN3, PIH1D2, NKAPD1, ZNF165, MAPK10, POLI,
LOC390877, GTF2F1, CYSTM1, PBXIP1, CFAP126, KIF6, HM13, UMAD1, LEKR1, SRSF1, MYPOP, CHD4, WDPCP, MDH1, CFAP299, ZNF709, TMTC3, CEP290, ZNF3, UBE4B, ZNF627, BBS5, STRN4, FKRP, TEX9,
DCTN3, SLC25A27, CYP39A1, COPZ1, DAGLA, ARL2BP, SUGT1, FHAD1, VDAC3, IQCE, CHN1, AP2A1, DNAJC24, DCDC1, TSGA10, C2orf15, SLF1, KIAA0825, RASGEF1B, IRAK1BP1, CATSPERG, SMIM5, SPATA13, SMC1A, RIBC1,
AP2S1, MED25, LRIF1, LRRC23, MAFG, ATAD3A, SERTAD3, CFAP45, FHIP1B, SPATA7, DNAJB2, GFER, ZNF584, ING2, DDX3X, KATNAL2, NEK11, ASTE1, TBC1D19, SYBU, CBX5, KTI12, AOPEP, WDR27, C6orf120,
MKS1, MIA3, UBFD1, EARS2, TTLL5, ERG28, RPL22L1, DIXDC1, ZNRF1, PFDN5, TAGLN2, TEKT1, RGL1, ARPC5, ING1, ERCC1, WIZ, UBB, DHX16, MEAF6, ZBTB40, DNAJC25-GNG10, DNAJC25, KIF27, TTC8,
LOC101928764, LMLN, LTV1, CFAP418, VPS13A, VAMP1, CCDC39, RBKS, BABAM2, MORN3, DHX9, SMC4, IFT80, GRWD1, FUZ, JOSD2, NUDCD1, SNAPC1, MED9, PHF20, ADGRA1, ARG2, PLIN5, WHRN, SPACA9,
AK8, HINFP, DRC7, PRORP, PPP2R3C, HSPA12A, ENO4, PTPN4, DNAH2, DRC2, RNF182, EIF4E3, GMPPB, GOLPH3L, CHERP, RHBDD2, PLEKHG5, EPN1, TMEM186, PMM2, TFIP11, SANBR, SPEF2, ZSCAN18, CEP128,
MICU2, CCP110, RBM23, TEDC1, RAB28, PEX16, TBC1D16, CCDC40, NUMB, C20orf96, NDUFA2, IK, OSCP1, APLP1, CFAP141, CRNDE, KIAA0319, RUFY1, FSD1L, SFI1, AGBL3, ATP13A1, CDK7, ZNF444, TTC21A,
GORASP1, REPIN1, PLXNB1, HPCAL4, ROPN1L, PHC1, PSMB7, MUS81, ENTPD5, BBOF1, TRIM39, PNKD, SSX2IP, CFAP251, STX18, TTC16, PTRH1, PRKAR1B, NKIRAS2, DNAJC7, BRWD3, CAMK2A, TOMM7, SPTBN4, CFAP20,
TIMM21, FBXO15, PCM1, UBE2Z, THADA, ATP7B, ALG11, DRC8, TRAPPC2L, GALNS, JAM3, CYB5B, NAA20, CENPS-CORT, CENPS, DALRD3, MID1IP1, CAPS2, ZNF713, ZNF396, LMNA, IFT74, RABL2A, GAR1, POLR3F,
DZANK1, TECPR2, CINP, HS1BP3, LRRIQ3, FPGT-TNNI3K, FPGT, BRD2, AHCYL2, ZNF607, TRDMT1, TPRG1L, DNAJB13, EIF4A1, SYT6, PPP5C, AMZ2, ESRRA, CSTF3, LYRM1, DCUN1D3, PRUNE1, MINDY1, TTC5, SPAG16
